Organism: Caenorhabditis elegans
Source: TargetScan Worm 6.2
Method: predicted from conserved seed matches in 3' UTRs; 8mer sites are usually the strongest, then 7mer-m8 and 7mer-A1

Predicted targets with a conserved site (66):
mtpn-1, Peroxidase, C02B10.3, znf-474, pst-1, ret-1, tag-273, twnk-1, sur-6, ace-1, goa-1, nhr-41, gpb-2, lin-10, ZC190.4, crml-1, M60.7, myo-2, Y37E11AM.3, sel-7, dnj-23, gly-3, T09B4.5, gei-3, nhr-48,
mrp-5, tol-1, nhr-40, lin-14, C09B8.3, T22F3.11, nmy-1, T20D3.11, C03A3.2, cpg-22, jnk-1, F35G2.1, inx-7, tag-243, cyb-1, M163.1, F13H8.11, egl-44, pak-1, B0302.5, npr-36, rnf-121, ZK470.2, mstr-1, T24B8.3,
alp-1, Y65A5A.3, lev-11, herc-1, R11F4.1, nfki-1, tsp-12, natc-1, ufbp-1, cey-1, R05H10.3, tsp-3, unc-97, zoo-1, itm-2, C44C10.9

microRNA family (representative): cel-miR-360
